Relations of Homo sapiens MPP3 in MSigDB transcription factor motif sets, through Pathway Commons

MPP3 has its expression controlled by JUN; MAX; MYC; RORA.